# ZNF157 (zinc finger protein 157)

Organism: Homo sapiens
Source: ChEA3 tissue library, colon
Content: genes co-expressed with the factor in samples of this tissue

Co-expressed genes (300):
FBXW10, GRK4, DNAH2, POLN, AC005176.2, ZNF766, ZNF674, LRRC36, ABCA13, CRX, MTO1, DNTTIP2, RNF222, ZNF793, RP11-231P20.2, RP11-307A17.2, TSPAN10, LRRC57, PCDHA9, ZNF431, ZBTB8A, SCN11A, ZNF430, ODAPH, TAF8,
TRIM72, CFAP74, SLC35E3, MOBP, MYLK3, SLC36A2, CA5A, TRIM73, SAG, CFAP97D1, ARL10, CHRNA7, DMC1, RPS6KA5, ZNF843, GRAMD4P3, E2F3P2, ZBTB8B, PGBD4, ZNF26, CTD-2521M24.4, MLANA, PRSS27, XPNPEP3, ZNF554,
SLC4A5, HELB, C2orf81, DENND2C, ZNF665, C5AR2, AC110926.4, NIFKP4, CEACAM22P, SLC5A5, SHISA9, CYP3A43, ZNF382, WDR31, HAP1, CATSPERG, METTL21A, CORIN, PDE12, NME7, TMEM192, ZNF713, ZNF426, GTF2IP11, MSANTD1,
NPFFR1, PLEKHD1, RP11-124D2.7, HNRNPA1P40, C15orf40, RP11-77H9.1, ZNF490, PRXL2C, RIPPLY3, GABPB2, P2RX5-TAX1BP3, NRDE2, MORN3, FAM221A, ZNF850, AS3MT, ZCCHC8, CCDC122, ZNF347, HYPK, NEDD4, KCNJ6, SLC19A4P, AGO3, CA14,
ZNF788P, RP11-536C10.3, NWD1, CFAP251, CTC-539A10.7, RILPL2, ADAMTSL3, C2orf92, ANKRD45, CNKSR3, WDPCP, GPR157, ASB3, TMEM212, SLC4A8, RP11-570L14.1, TMEM45A, FAM228B, ZNF506, YIPF4, ATP1B4, HTN3, SVOP, ZNF726, LAMB4,
CYP4F8, KIAA2012, LYRM4, ZNF383, RP11-1348G14.1, HNRNPA1P54, KCNA7, ATXN3, DNAAF1, RP11-624J6.2, SSTR2, RPL29P25, ZNF556, TMEM116, TERB1, ZNF8, USP8, SCD5, XKR4, ACBD7, RP11-586D19.1, LDHAL6A, KCNB1, ZNF527, ZNF445,
ZNF101, FAM153CP, ORAI2, WTIP, ZNF70, CTD-3105H18.14, FAM227A, KYNU, ZNF791, CACNG8, AP1M1, AC073065.3, CLN5, FAM74A4, CDHR4, HMGB1P39, MAS1, INTU, CCDC125, ZNF557, CFAP92, SCAND2P, TPRX1, KIAA1328, CCDC158,
SLC26A8, MED17, NKAP, NANOG, VWA5B1, HINFP, ZNF562, CRPPA, MAB21L3, KIR3DX1, KIF6, GVQW1, ZSCAN30, GEMIN6, MYCBPAP, AC109486.1, MCF2L2, SLC27A5, TPTE2P2, CACNA1A, ZNF844, RILPL1, AP4S1, CCDC144CP, OPA3,
MORC4, FTO, TTC7B, ASTN2, CA5B, ZNF66, HTN1, RNF115, AL354828.1, ODF2L, ANKRD62, CIMIP5, PKD1L2, RP11-809N15.3, RIMS2, RP11-153I24.5, GTF2IRD2, ZNF599, ST8SIA5, ZNF714, GOLGA6L22, FRRS1L, GS1-124K5.2, KLRD1, RHD,
PSMD9, IGHVII-30-43, CATSPER2, RAB21, FRK, FBXL18, STAC2, RP1-34L19.1, ZBTB25, CSPG4P12, AACS, MIPOL1, OLA1P3, POTEI, ZNF483, ZNF765, OLAH, RP11-47I22.4, ZNF286B, CCDC144A, AC009060.1, LRCH3, RBM22P2, RPAP2, DRAXIN,
UQCRHL, RP4-701O16.5, AZU1, ADGRD2, ZNF670-ZNF695, PCDHA10, FBXO24, ZNF684, IRGQ, STK33, CCNB3P1, ATP8B3, KCNG4, AFMID, ZFR2, CTC-281F24.3, USP49, PSPN, FBXW12, CYB5R5, CNR2, AC074019.2, PDZD9, MRLN, SLC29A4,
C12orf76, MTRFR, DNAL1, FAM241A, RP11-58E21.1, HOGA1, DNAH10OS, CDH18, LIN28A, ZNF891, CHRNB4, YWHAQP5, ELMOD1, LDHAL6CP, TRUB2, ZKSCAN3, ADAM32, TRMT9B, CFAP54, CFAP107, SYNPO2L, TCF23, SCAI, SFXN2, ENAM
